microRNA set: GO0048859 formation of anatomical boundary
Species: Mus musculus
Database: miEAA, miRWalk GO mature

microRNAs (9):
- mmu-miR-23b-3p
- mmu-miR-324-3p
- mmu-miR-27b-3p
- mmu-miR-122-5p
- mmu-miR-24-3p
- mmu-miR-425-5p
- mmu-miR-17-5p
- mmu-miR-15a-5p
- mmu-miR-18a-5p
